Organism: Xenopus tropicalis
Source: Gene Ontology annotations
Aspect: biological process
Evidence codes: IBA biological aspect of ancestor; IEA electronic annotation

Genes annotated directly (2):
- lrat: acts upstream of or within, IEA | involved in, IBA
- rdh10: acts upstream of or within, IEA

Genes annotated directly: involved in, IBA (10):
- adh1 (alcohol dehydrogenase 1)
- adh1a (alcohol dehydrogenase 1A (class I), alpha polypeptide)
- adh1b (alcohol dehydrogenase 1B (class I), beta polypeptide)
- adh1c (alcohol dehydrogenase 1C (class I), gamma polypeptide)
- adh6 (alcohol dehydrogenase 6 (class V))
- adh7 (alcohol dehydrogenase 7 (class IV), mu or sigma polypeptide)
- arhgdig (Rho GDP dissociation inhibitor (GDI) gamma)
- LOC100486839 (alcohol dehydrogenase 1)
- rdh8
- retsat

GO term: retinol metabolic process
The chemical reactions and pathways involving retinol, one of the three compounds that makes up vitamin A.
Identifier: GO:0042572
Synonyms: retinol metabolism; vitamin A1 alcohol metabolic process; vitamin A1 alcohol metabolism; vitamin A1 metabolic process; vitamin A1 metabolism
Parent terms: is a retinoid metabolic process; is a primary alcohol metabolic process; is a hormone metabolic process; is a olefinic compound metabolic process
